protein polyubiquitination (GO:0000209)
Drosophila melanogaster, FlyEnrichr library GO Biological Process 2018

Set type: genes annotated to a Gene Ontology biological process

Genes (89):
CG5347, LUBEL, pall, Ube4B, HUWE1, CG14646, Pex2, CG11777, roq, CG5440, Ubc7, CG7220, slmb, CG10761, CG13442, CG7376, CG9014, elgi, CG5087, msl-2, brat, ida, CG9855, ari-1, gcl,
Uba1, CG32369, neur, tn, Ubr3, CG14322, Nedd4, CG44271, Ubc87F, CG4238, wech, CG7747, shtd, Su(dx), Herc4, CG10862, Uev1A, CG12362, CG4080, Traf6, Ube3a, Ubc2, CG7656, Ubc6, UbcE2H,
CG40045, vih, Smurf, CG3356, rdx, Mkrn1, ben, Fbxl4, CG17991, Hecw, Diap1, Topors, ari-2, CG33144, CG5334, CG16781, CG8188, Ufd4, CG5823, Ubc10, hyd, Pli, Ubc84D, CG2924, mib1,
APC10, Diap2, Bruce, mib2, sip3, eff, APC4, CG3473, Ube4A, park, Cul3, CG17030, CG12477, Ubc4
